# medulloblastoma

Organism: Drosophila melanogaster
Source: Alliance of Genome Resources disease annotations
Evidence codes: IEA electronic annotation

An infratentorial cancer that is located in the lower part of the brain and is a type of primitive neuroectodermal tumor.

Associated genes (17):
- Apc (APC-like): implicated via orthology, IEA based on APC (Hsa)
- Apc2 (Adenomatous polyposis coli 2): implicated via orthology, IEA based on APC (Hsa)
- arm (armadillo): implicated via orthology, IEA based on CTNNB1 (Hsa)
- Cdk4 (Cyclin-dependent kinase 4): marker via orthology, IEA based on CDK6 (Hsa)
- Elp1 (Elongator complex protein 1): implicated via orthology, IEA based on ELP1 (Hsa)
- gig (gigas): implicated via orthology, IEA based on TSC2 (Hsa)
- GstT1 (Glutathione S transferase T1): implicated via orthology, IEA based on GSTT1 (Hsa)
- GstT2 (Glutathione S transferase T2): implicated via orthology, IEA based on GSTT1 (Hsa)
- GstT3 (Glutathione S transferase T3): implicated via orthology, IEA based on GSTT1 (Hsa)
- GstT4 (Glutathione S transferase T4): implicated via orthology, IEA based on GSTT1 (Hsa)
- Kdm4A (Lysine demethylase 4A): marker via orthology, IEA based on KDM4B (Hsa), KDM4C (Hsa)
- Kdm4B (Lysine demethylase 4B): marker via orthology, IEA based on KDM4B (Hsa), KDM4C (Hsa)
- p53 (p53): marker via orthology, IEA based on TP53 (Hsa)
- ptc (patched): implicated via orthology, IEA based on PTCH2 (Hsa), Ptch1 (Mmu)
- Pvr (PDGF- and VEGF-receptor related): marker via orthology, IEA based on PDGFRA (Hsa)
- smo (smoothened): implicated via orthology, IEA based on Smo (Mmu)
- Su(fu) (Suppressor of fused): implicated via orthology, IEA based on SUFU (Hsa), Sufu (Rno)

Further genes annotated to more specific terms (1):
bel

Identifier: DOID:0050902
Synonyms: brain medulloblastoma; circumscribed arachnoidal cerebellar sarcoma; CNS PNET; CPNET; desmoplastic medulloblastoma; desmoplastic medulloblastomas
Parent terms: is a infratentorial cancer; is a Primitive Neuroectodermal Tumors
Child terms with annotated genes: childhood medulloblastoma (1)
